TG(18:1(11Z)/20:3(5Z,8Z,11Z)/o-18:0)
Homo sapiens, Harmonizome dataset HMDB Metabolites of Enzymes

Link: http://www.hmdb.ca/metabolites/HMDB49344
Set type: metabolite
Association: protein-metabolite associations by manual literature curation
Measurement: association by literature curation

Genes (34):
- APOA1 (apolipoprotein A1)
- APOA4 (apolipoprotein A4)
- APOA5 (apolipoprotein A5)
- APOB (apolipoprotein B)
- APOC3 (apolipoprotein C3)
- APOE (apolipoprotein E)
- CD36 (CD36 molecule (CD36 blood group))
- CEL (carboxyl ester lipase)
- CES1 (carboxylesterase 1)
- CETP (cholesteryl ester transfer protein)
- CPT1A (carnitine palmitoyltransferase 1A)
- CPT1B (carnitine palmitoyltransferase 1B)
- CPT2 (carnitine palmitoyltransferase 2)
- DGAT1 (diacylglycerol O-acyltransferase 1)
- DGAT2 (diacylglycerol O-acyltransferase 2)
- LIPA (lipase A, lysosomal acid type)
- LIPC (lipase C, hepatic type)
- LIPE (lipase E, hormone sensitive type)
- LIPF (lipase F, gastric type)
- LIPG (lipase G, endothelial type)
- LPL (lipoprotein lipase)
- MGLL (monoglyceride lipase)
- MOGAT1 (monoacylglycerol O-acyltransferase 1)
- MOGAT2 (monoacylglycerol O-acyltransferase 2)
- MOGAT3 (monoacylglycerol O-acyltransferase 3)
- MTTP (microsomal triglyceride transfer protein)
- P4HB (prolyl 4-hydroxylase subunit beta)
- PLB1 (phospholipase B1)
- PNLIP (pancreatic lipase)
- PNLIPRP1 (pancreatic lipase related protein 1)
- PNLIPRP2 (pancreatic lipase related protein 2 (gene/pseudogene))
- PNPLA3 (patatin like domain 3, 1-acylglycerol-3-phosphate O-acyltransferase)
- PNPLA4 (patatin like domain 4, phospholipase and triacylglycerol lipase)
- SLC27A1 (solute carrier family 27 member 1)
